APREMILAST
Homo sapiens, DGIdb

Targets (6):
- CDK6 (cyclin dependent kinase 6): TTD
- PDE4D (phosphodiesterase 4D): inhibitor; ChEMBL, GuideToPharmacology
- CDK4 (cyclin dependent kinase 4): TTD
- PDE4B (phosphodiesterase 4B): inhibitor; ChEMBL, GuideToPharmacology, TdgClinicalTrial
- PDE4C (phosphodiesterase 4C): inhibitor; ChEMBL, GuideToPharmacology
- PDE4A (phosphodiesterase 4A): inhibitor; ChEMBL, GuideToPharmacology, TTD, TdgClinicalTrial
